GO term: carbon-nitrogen ligase activity, with glutamine as amido-N-donor
Species: Dictyostelium discoideum
Database: Gene Ontology annotations
Description: Catalysis of the transfer of the amide nitrogen of glutamine to a substrate. Usually composed of two subunits or domains, one that first hydrolyzes glutamine, and then transfers the resulting ammonia to the second subunit (or domain), where it acts as a source of nitrogen.
Identifier: GO:0016884
Parent terms: is a ligase activity, forming carbon-nitrogen bonds
Child terms with annotated genes: GMP synthase (glutamine-hydrolyzing) activity (1); NAD+ synthase (glutamine-hydrolyzing) activity (1); asparagine synthase (glutamine-hydrolyzing) activity (2); carbamoyl-phosphate synthase (glutamine-hydrolyzing) activity (1); phosphoribosylformylglycinamidine synthase activity (1); glutaminyl-tRNA synthase (glutamine-hydrolyzing) activity (3)
Aspect: molecular function
Evidence codes: IEA electronic annotation

Genes annotated directly (2):
- gatA (glutamyl-tRNA amidotransferase A subunit): enables, IEA
- gatB (glutamyl-tRNA amidotransferase B subunit): enables, IEA

Further genes annotated to more specific terms (7):
purL, asnB, guaA, nadsyn1, asns, pyr1-3, gatC
